# Orf virus ORF072 transcription termination factor NPH-I

Organism: Homo sapiens
Source: Enrichr library Virus-Host PPI P-HIPSTer 2020
Set type: human proteins that interact, or are predicted to interact, with a virus or viral protein
Resource: http://phipster.org/

Genes (41):
YWHAQ, SRC, SRPK2, DDX5, YWHAG, MAGOH, PAICS, DDX42, APP, STAT3, PDCD4, EIF4A3, SMARCA5, DDX10, ELAVL1, DDX1, BRCA1, DDX3X, DDX52, CHD1, DDX27, DDX6, YWHAZ, VCP, EP300,
GRB2, ARRB2, CTNNB1, DDX28, CHD4, ATM, STAT1, DDX59, XPO1, PSME2, EP400, DDX21, BAG3, PSME3, DHX9, NUP214
